# Chronic lymphocytic leukemia

Organism: Homo sapiens
Source: Enrichr library Rare Diseases GeneRIF ARCHS4 Predictions
Set type: genes associated with a disease
Resource: https://www.ncbi.nlm.nih.gov/gene/about-generif

Genes (200):
ABCA7 ADAM8 ADCY7 ADGRE2 ADGRE5 AKNA ALOX5 AOAH AP5B1 APBB1IP APOBR AQP9 ARAP1 ARHGAP25 ARHGAP27 ARHGAP30 ARHGAP4 ARHGAP45 ARHGAP9 ARHGEF1 ARRB2 BCL3 BTN3A1 C5AR1 CCDC88B
CCR1 CD37 CD4 CD48 CD53 CDC42SE1 CFP CHST11 CORO1A CORO7 CSF2RB CSK CTSS CYTH1 CYTH4 DENND1C DOCK2 DOCK8 DOK3 DPEP2 EFHD2 EHBP1L1 EHD1 ELF4 ELL
ETS1 EVI2B FGD3 FGR FMNL1 GBP2 GMIP GNAI2 GPR132 GPSM3 GRK2 GRK6 HCK HCLS1 HELZ2 HLA-A HLA-B HLA-C HLA-E IKZF1 IL10RA IL16 IL17RA IL4R IL6R
IRF1 IRF5 ITGAX JAK3 KIAA0040 KLF13 LAPTM5 LCP1 LCP2 LGALS9 LILRA6 LILRB1 LILRB2 LILRB3 LITAF LRCH4 LRRC25 LSP1 LYN MAN2B1 MCL1 MGAT1 MOB3A MPEG1 MX2
MYO1F MYO1G MYO9B NADK NBEAL2 NCF1 NCF1B NCF1C NCF2 NCKAP1L NFAM1 NFKB1 NFKB2 NINJ1 NLRC5 NOD2 OAS2 OGFR OSCAR PARP10 PARP14 PARVG PIK3AP1 PIK3CD PIK3R5
PILRA PLCB2 PLEKHO1 PLEKHO2 PPM1M PPP1R18 PRKCD PSD4 PSTPIP1 PTAFR PTK2B PTPN6 PTPRC RAC2 RAPGEF1 RASAL3 RASGRP2 RASSF5 RELB RELT RHOG RIN3 RIPOR2 RNF149 RNF19B
RPS6KA1 RUNX3 SASH3 SBNO2 SELPLG SH3BP1 SIGLEC9 SIPA1 SLC12A6 SLC15A3 SMAP2 SPI1 SSH2 STAT5A STAT6 STK4 STK40 STX11 STXBP2 SUN2 TAGAP TAP1 TCIRG1 TEP1 TFEB
TGFB1 THEMIS2 TLR1 TLR2 TLR8 TMC6 TMC8 TNFAIP2 TNFRSF14 TNFRSF1B TNIP1 TRAF1 TRIM22 TRIM25 TYK2 TYMP UNC93B1 VASP VAV1 VSIR WAS WIPF1 XPO6 ZC3H12A ZDHHC18
